Disease: abducens nerve palsy
Species: Homo sapiens
Database: Rat Genome Database disease ontology annotations
Description: A cranial nerve palsy characterized by lateral rectus muscle weakness resulting from damage to the abducens (sixth cranial) nerve.
Identifier: DOID:10865
Synonyms: 6th nerve palsies; 6th nerve palsy; abducens nerve disease; abducens nerve disorder; Abducens Nerve Palsies; abducens nerve weakness
Parent terms: is a cranial nerve palsy
Evidence codes: IAGP association of genotype and phenotype

Genes annotated directly (1):
- RLIM (ring finger protein, LIM domain interacting): IAGP from ClinVar PMID:25741868
